methanethiol oxidase activity
Drosophila melanogaster, Gene Ontology annotations

Catalysis of the reaction: methanethiol + O2 + H2O = hydrogen sulfide + formaldehyde + H2O2 + H+.

Identifier: GO:0018549
Parent terms: is a oxidoreductase activity, acting on a sulfur group of donors, oxygen as acceptor
Aspect: molecular function
Evidence codes: ISS sequence or structural similarity

Genes annotated directly (1):
- CG7966 (uncharacterized protein): enables, ISS
